H3K27ac_small intestine_mm9_1
Mus musculus (genes given as human orthologs), Harmonizome dataset ENCODE Histone Modification Site Profiles

Set type: histone modification site profile
Association: gene-histone modification site profile associations by modification of histone near gene in cell line
Measurement: histone DNA-binding by ChIP-seq

Genes (2165):
A1CF, A4GALT, AAAS, AACS, AAK1, AAMDC, AAR2, AARS1, AARS2, AASDH, AASDHPPT, ABCA1, ABCA2, ABCA7, ABCA9, ABCB1, ABCB10, ABCB6, ABCB7, ABCB8, ABCB9, ABCC1, ABCC10, ABCC2, ABCC4,
ABCC5, ABCC6, ABCC9, ABCD1, ABCD2, ABCD3, ABCE1, ABCF1, ABCF2, ABCF3, ABCG1, ABCG5, ABCG8, ABHD1, ABHD10, ABHD11, ABHD12, ABHD13, ABHD14A, ABHD14B, ABHD15, ABHD16A, ABHD17A, ABHD17B, ABHD17C,
ABHD18, ABHD2, ABHD3, ABHD4, ABHD5, ABHD8, ABI1, ABI3BP, ABL1, ABLIM2, ABLIM3, ABRACL, ABT1, ABTB1, ACAA1, ACAA2, ACAD10, ACAD11, ACAD8, ACADL, ACADM, ACADS, ACADSB, ACADVL, ACAP1,
ACAP2, ACAP3, ACAT1, ACAT2, ACBD3, ACBD5, ACBD6, ACCS, ACD, ACE, ACE2, ACER1, ACER3, ACIN1, ACKR2, ACKR3, ACLY, ACO1, ACO2, ACOT11, ACOT12, ACOT13, ACOT2, ACOT4, ACOT7,
ACOT8, ACOT9, ACOX1, ACOX2, ACOX3, ACP1, ACP2, ACP3, ACP5, ACP6, ACSF2, ACSL1, ACSL3, ACSL4, ACSL5, ACSM5, ACSS1, ACSS2, ACSS3, ACTA2, ACTB, ACTG1, ACTG2, ACTL6A, ACTMAP,
ACTN1, ACTN4, ACTR10, ACTR1A, ACTR1B, ACTR2, ACTR3, ACTR5, ACTR6, ACTR8, ACVR1, ACVR1B, ACVR1C, ACVR2A, ACVR2B, ACVRL1, ACY1, ACY3, ACYP1, ACYP2, ADAD2, ADAM10, ADAM15, ADAM17, ADAM19,
ADAM8, ADAM9, ADAMDEC1, ADAMTS1, ADAMTS10, ADAMTS12, ADAMTS13, ADAMTS14, ADAMTS15, ADAMTS5, ADAMTS6, ADAMTSL4, ADAMTSL5, ADAP1, ADAP2, ADAT2, ADAT3, ADCK1, ADCK2, ADCK5, ADCY4, ADCY5, ADCY6, ADCY8, ADCY9,
ADD1, ADD3, ADGRA2, ADGRA3, ADGRD1, ADGRE1, ADGRE5, ADGRF5, ADGRG1, ADGRG5, ADGRG7, ADGRL1, ADGRL3, ADGRL4, ADH1A, ADH5, ADI1, ADIPOR1, ADIPOR2, ADISSP, ADK, ADM, ADNP, ADNP2, ADO,
ADORA2B, ADPGK, ADPRH, ADPRM, ADRA2A, ADRB1, ADRB2, ADRM1, ADSL, ADSS1, ADSS2, ADTRP, AEBP1, AEBP2, AEN, AFAP1L1, AFAP1L2, AFF1, AFF4, AFG3L1P, AFG3L2, AFTPH, AGA, AGAP1, AGAP3,
AGBL3, AGBL5, AGFG1, AGFG2, AGGF1, AGK, AGL, AGMAT, AGMO, AGO1, AGO2, AGO3, AGPAT1, AGPAT2, AGPAT3, AGPAT4, AGPAT5, AGPS, AGR2, AGRN, AGT, AGTPBP1, AGTRAP, AHCTF1, AHCY,
AHCYL1, AHCYL2, AHDC1, AHI1, AHNAK, AHR, AHRR, AHSA1, AHSA2P, AIFM1, AIFM2, AIG1, AIM2, AIMP1, AIMP2, AIP, AIRN, AJUBA, AK1, AK2, AK3, AKAP1, AKAP10, AKAP11, AKAP12,
AKAP13, AKAP19, AKAP7, AKAP8, AKAP8L, AKAP9, AKIP1, AKIRIN1, AKIRIN2, AKNA, AKNAD1, AKR1A1, AKR1B1, AKR1B10, AKR1E2, AKR7A2, AKT1, AKT1S1, AKT2, AKTIP, ALAD, ALDH16A1, ALDH18A1, ALDH1A1, ALDH1A3,
ALDH1B1, ALDH1L1, ALDH2, ALDH3A2, ALDH3B1, ALDH4A1, ALDH5A1, ALDH6A1, ALDH7A1, ALDH9A1, ALDOA, ALDOB, ALDOC, ALG10B, ALG11, ALG12, ALG14, ALG2, ALG3, ALG5, ALG8, ALG9, ALKBH1, ALKBH2, ALKBH5,
ALKBH6, ALOX5, ALOX5AP, ALOXE3, ALPI, ALPK1, ALS2, ALS2CL, ALYREF, AMACR, AMBRA1, AMD1, AMD1P2, AMDHD2, AMER1, AMFR, AMIGO2, AMMECR1, AMMECR1L, AMN, AMN1, AMOTL1, AMOTL2, AMPD2, AMPD3,
AMZ2, ANAPC1, ANAPC10, ANAPC11, ANAPC13, ANAPC15, ANAPC16, ANAPC2, ANAPC4, ANAPC5, ANAPC7, ANG, ANGPT1, ANGPTL1, ANGPTL2, ANGPTL4, ANGPTL6, ANGPTL8, ANKFY1, ANKH, ANKHD1, ANKIB1, ANKLE2, ANKMY2, ANKRA2,
ANKRD10, ANKRD11, ANKRD12, ANKRD13A, ANKRD13B, ANKRD13C, ANKRD16, ANKRD17, ANKRD24, ANKRD28, ANKRD34A, ANKRD37, ANKRD40, ANKRD42, ANKRD46, ANKRD49, ANKRD50, ANKRD52, ANKRD54, ANKRD9, ANKS1A, ANKS3, ANKS4B, ANKS6, ANKZF1,
ANLN, ANO10, ANO6, ANO7, ANO8, ANO9, ANP32B, ANP32E, ANPEP, ANTXR1, ANTXR2, ANXA1, ANXA11, ANXA13, ANXA2, ANXA3, ANXA4, ANXA5, ANXA6, ANXA7, AOAH, AOC3, AOX1, AP1AR, AP1G1,
AP1G2, AP1M1, AP1S2, AP1S3, AP2A1, AP2A2, AP2B1, AP2M1, AP3B1, AP3D1, AP3M1, AP3S1, AP3S2, AP4B1, AP4E1, AP4M1, AP4S1, AP5B1, AP5M1, AP5S1, AP5Z1, APAF1, APBA1, APBA3, APBB1,
APBB1IP, APBB2, APBB3, APC, APEH, APEX1, APEX2, APH1A, APH1B, API5, APIP, APLF, APLNR, APLP1, APLP2, APOB, APOBEC1, APOBEC2, APOBEC3B, APOBR, APOC2, APOC3, APOD, APOE, APOLD1,
APOOL, APP, APPBP2, APPL1, APPL2, APRT, APTX, AQP1, AQP11, AQP3, ARAF, ARAP1, ARAP2, ARAP3, ARC, ARCN1, AREL1, ARF1, ARF3, ARF4, ARF5, ARF6, ARFGAP1, ARFGAP2, ARFGAP3,
ARFGEF1, ARFGEF2, ARFGEF3, ARFIP1, ARFIP2, ARFRP1, ARG1, ARG2, ARGLU1, ARHGAP1, ARHGAP10, ARHGAP11A, ARHGAP12, ARHGAP15, ARHGAP17, ARHGAP18, ARHGAP19, ARHGAP21, ARHGAP22, ARHGAP23, ARHGAP24, ARHGAP25, ARHGAP26, ARHGAP28, ARHGAP30,
ARHGAP31, ARHGAP35, ARHGAP39, ARHGAP4, ARHGAP42, ARHGAP8, ARHGAP9, ARHGDIB, ARHGEF1, ARHGEF10, ARHGEF11, ARHGEF12, ARHGEF15, ARHGEF16, ARHGEF17, ARHGEF18, ARHGEF2, ARHGEF25, ARHGEF26, ARHGEF28, ARHGEF3, ARHGEF37, ARHGEF38, ARHGEF39, ARHGEF40,
ARHGEF5, ARHGEF6, ARHGEF9, ARID1B, ARID2, ARID3A, ARID4A, ARID4B, ARID5A, ARID5B, ARIH1, ARIH2, ARK2N, ARL1, ARL10, ARL11, ARL13B, ARL14, ARL15, ARL2, ARL2BP, ARL4A, ARL4C, ARL4D, ARL5A,
ARL5B, ARL5C, ARL6, ARL6IP1, ARL6IP4, ARL6IP5, ARL6IP6, ARL8A, ARL8B, ARMC10, ARMC5, ARMC6, ARMC7, ARMC8, ARMC9, ARMCX1, ARMCX3, ARMCX5, ARMH3, ARNT, ARPC1A, ARPC1B, ARPC2, ARPC3, ARPC4,
ARPC5, ARPC5L, ARPP19, ARRB1, ARRB2, ARRDC1, ARRDC2, ARRDC4, ARSA, ARSB, ARSG, ARSK, ART3, ART4, ARTN, ARV1, AS3MT, ASAH1, ASAH2, ASAP1, ASAP2, ASB13, ASB15, ASB2, ASB3,
ASB7, ASCC1, ASCC2, ASCC3, ASCL2, ASF1A, ASGR2, ASL, ASNS, ASNSD1, ASPA, ASPH, ASPN, ASPSCR1, ASTE1, ASXL1, ASXL2, ATAD1, ATAD2, ATAD2B, ATAD3A, ATAT1, ATE1, ATF1, ATF2,
ATF3, ATF4, ATF5, ATF6, ATF7, ATF7IP, ATG10, ATG101, ATG12, ATG13, ATG14, ATG16L1, ATG16L2, ATG2A, ATG2B, ATG3, ATG4A, ATG4B, ATG4C, ATG4D, ATG5, ATG9A, ATL1, ATL2, ATL3,
ATM, ATN1, ATOH1, ATOH8, ATOX1, ATP10A, ATP10B, ATP10D, ATP11B, ATP11C, ATP13A1, ATP13A3, ATP1A1, ATP1A2, ATP1B3, ATP2A2, ATP2A3, ATP2B1, ATP2C1, ATP2C2, ATP5F1A, ATP5F1B, ATP5F1C, ATP5F1D, ATP5F1E,
ATP5IF1, ATP5MC2, ATP5MC3, ATP5ME, ATP5MF, ATP5MG, ATP5MJ, ATP5PB, ATP5PD, ATP5PF, ATP5PO, ATP6AP1, ATP6AP2, ATP6V0A1, ATP6V0A2, ATP6V0B, ATP6V0C, ATP6V0D1, ATP6V0E1, ATP6V1A, ATP6V1B2, ATP6V1D, ATP6V1E1, ATP6V1F, ATP6V1G1,
ATP6V1G2, ATP6V1H, ATP7A, ATP7B, ATP8A1, ATP8B1, ATP8B2, ATP9A, ATPAF1, ATPAF2, ATR, ATRAID, ATRIP, ATRN, ATRNL1, ATRX, ATXN1, ATXN10, ATXN2, ATXN2L, ATXN3, ATXN7, ATXN7L1, ATXN7L2, ATXN7L3,
ATXN7L3B, AUH, AUP1, AURKA, AURKAIP1, AURKB, AVEN, AVL9, AVPI1, AVPR1A, AXIN1, AXIN2, AXL, AZI2, AZIN1, B2M, B3GALNT1, B3GALNT2, B3GALT4, B3GALT6, B3GAT3, B3GLCT, B3GNT1, B3GNT2, B3GNT3,
B3GNT7, B3GNT8, B3GNT9, B4GALNT1, B4GALNT2, B4GALNT4, B4GALT1, B4GALT3, B4GALT4, B4GALT6, B4GALT7, B9D1, B9D2, BAAT, BABAM1, BABAM2, BACC1, BACH1, BAD, BAG1, BAG3, BAG4, BAG5, BAG6, BAHCC1,
BAIAP2L2, BAIAP3, BAK1, BANF1, BANP, BAP1, BARD1, BARX2, BATF, BATF2, BATF3, BAX, BAZ1A, BAZ1B, BAZ2A, BAZ2B, BBC3, BBIP1, BBOF1, BBOX1, BBS10, BBS12, BBS2, BBS4, BBX,
BCAP31, BCAR3, BCAS1, BCAS2, BCAS3, BCAT2, BCCIP, BCDIN3D, BCHE, BCKDHA, BCKDK, BCL10, BCL11A, BCL11B, BCL2, BCL2L1, BCL2L11, BCL2L12, BCL2L13, BCL2L15, BCL2L2, BCL3, BCL6, BCL6B, BCL7A,
BCL7B, BCL7C, BCL9, BCL9L, BCLAF1, BCLAF3, BCO2, BCOR, BCORL1, BCS1L, BDKRB1, BDKRB2, BDP1, BECN1, BEND3, BEND5, BEND7, BET1, BET1L, BFAR, BFSP1, BGN, BHLHA15, BHLHE22, BHLHE40,
BHLHE41, BHMT, BICC1, BICDL1, BID, BIN1, BIN3, BIRC2, BIRC3, BIRC5, BIRC6, BIVM, BKGD, BLCAP, BLK, BLM, BLMH, BLNK, BLOC1S1, BLOC1S3, BLOC1S5, BLOC1S6, BLZF1, BMAL1, BMI1,
BMP1, BMP2, BMP2K, BMP3, BMP5, BMP7, BMP8A, BMPER, BMPR1A, BMPR2, BMS1, BNC2, BNIP1, BNIP2, BNIP3L, BOC, BOD1L1, BOK, BOLA1, BOLA2, BORA, BORCS6, BORCS7, BPGM, BPHL,
BPNT1, BPTF, BRAF, BRAP, BRAT1, BRCA1, BRCA2, BRCC3, BRD1, BRD2, BRD3, BRD4, BRD7, BRD8, BRD9, BRF1, BRI3BP, BRICD5, BRIP1, BRK1, BRME1, BRMS1, BRMS1L, BRPF1, BRPF3,
BRWD1, BRWD3, BSCL2, BSDC1, BSG, BSPRY, BST1, BST2, BTAF1, BTBD1, BTBD10, BTBD19, BTBD2, BTBD3, BTBD6, BTBD7, BTBD8, BTBD9, BTC, BTD, BTF3, BTF3L4, BTG1, BTG2, BTK,
BTNL2, BUB3, BUD13, BUD31, BYSL, BZW1, BZW2, C10orf88, C11orf24, C11orf52, C11orf58, C11orf68, C11orf71, C11orf86, C11orf91, C11orf96, C12orf43, C12orf57, C12orf60, C14orf119, C14orf93, C15orf40, C15orf61, C15orf62, C16orf54,
C16orf90, C17orf100, C17orf58, C17orf78, C18orf32, C19orf12, C19orf25, C19orf38, C19orf53, C1D, C1GALT1, C1GALT1C1, C1orf115, C1orf159, C1orf162, C1orf174, C1orf198, C1orf21, C1orf210, C1orf216, C1orf35, C1orf74, C1QA, C1QB, C1QTNF1,
C1QTNF2, C1QTNF3, C1QTNF7, C1QTNF9, C1RL, C20orf173, C20orf96, C21orf91, C2CD2L, C2CD3, C2CD5, C2orf42, C2orf68, C2orf72, C2orf76, C2orf80, C3AR1, C3orf38, C3orf52, C3orf70, C4orf33, C4orf46, C5AR1, C5AR2, C5orf15,
C5orf22, C5orf24, C5orf34, C5orf52, C5orf63, C6, C6orf120, C6orf136, C6orf141, C6orf47, C6orf62, C6orf89, C8G, C8orf33, C8orf48, C8orf58, C8orf76, C8orf82, C9orf152, C9orf40, C9orf43, C9orf72, C9orf85, CA12, CA13,
CA2, CA4, CA6, CAAP1, CAB39, CAB39L, CABCOCO1, CABIN1, CABLES1, CABLES2, CACFD1, CACHD1, CACNA1A, CACNA1C, CACNA1H, CACNB1, CACNB2, CACTIN, CACUL1, CACYBP, CAD, CADM4, CADPS2, CAGE1, CALCOCO1,
CALCRL, CALD1, CALHM2, CALM1, CALM2, CALM3, CALML3, CALML4, CALR, CALU, CAMK1, CAMK1D, CAMK2D, CAMK2G, CAMK2N1, CAMKK2, CAMKMT, CAMLG, CAMSAP2, CAMSAP3, CAMTA1, CAMTA2, CAND1, CANX, CAP1,
CAP2, CAPG, CAPN1, CAPN10, CAPN2, CAPN5, CAPN7, CAPN8, CAPN9, CAPNS1, CAPRIN1, CAPZA1, CAPZA2, CAPZB, CARD10, CARD11, CARD14, CARD19, CARD6, CARF, CARHSP1, CARM1, CARNMT1, CARS2, CASC3,
CASD1, CASK, CASKIN2, CASP1, CASP12, CASP2, CASP3, CASP4, CASP6, CASP7, CASP8, CASP8AP2, CASP9, CASQ1, CAST, CASZ1, CAT, CATSPER2, CATSPERD, CAV1, CAV2, CBFA2T2, CBFB, CBL, CBLB,
CBLC, CBLL1, CBLN3, CBR1, CBR4, CBX1, CBX3, CBX4, CBX5, CBX6, CBX7, CBY1, CC2D1A, CC2D1B, CC2D2A, CCAR1, CCAR2, CCBE1, CCDC102A, CCDC107, CCDC117, CCDC12, CCDC120, CCDC122, CCDC124,
CCDC125, CCDC126, CCDC127, CCDC134, CCDC137, CCDC138, CCDC14, CCDC141, CCDC142, CCDC146, CCDC148, CCDC15, CCDC157, CCDC159, CCDC162P, CCDC166, CCDC17, CCDC171, CCDC18, CCDC181, CCDC186, CCDC25, CCDC28A, CCDC28B, CCDC32,
CCDC34, CCDC43, CCDC47, CCDC50, CCDC51, CCDC59, CCDC6, CCDC62, CCDC63, CCDC66, CCDC68, CCDC69, CCDC71, CCDC71L, CCDC77, CCDC78, CCDC8, CCDC80, CCDC85B, CCDC85C, CCDC87, CCDC88B, CCDC9, CCDC90B, CCDC91,
CCDC93, CCDC97, CCDC9B, CCL11, CCL2, CCL20, CCL25, CCL26, CCL3, CCL4, CCM2, CCM2L, CCN2, CCNA2, CCNC, CCND1, CCND2, CCNDBP1, CCNE1, CCNE2, CCNF, CCNG2, CCNH, CCNI, CCNJL,
CCNK, CCNL1, CCNL2, CCNT1, CCNT2, CCNY, CCP110, CCPG1, CCR1, CCR3, CCR9, CCRL2, CCS, CCSER1, CCSER2, CCT2, CCT3, CCT4, CCT5, CCT6A, CCT6B, CCT7, CCT8, CCZ1, CD14,
CD151, CD160, CD164, CD177, CD180, CD19, CD1D, CD2, CD200, CD200R1, CD226, CD24, CD244, CD247, CD248, CD27, CD274, CD2AP, CD2BP2, CD300A, CD300C, CD300LF, CD302, CD33, CD34,
CD37, CD38, CD3D, CD3E, CD3G, CD44, CD46, CD47, CD48, CD5, CD52, CD53, CD55, CD63, CD68, CD7, CD72, CD74, CD79A, CD79B, CD80, CD81, CD82, CD83, CD84,
CD9, CD93, CD96, CD99L2, CDA, CDADC1, CDAN1, CDC123, CDC14A, CDC16, CDC20, CDC25A, CDC25B, CDC26, CDC27, CDC34, CDC37L1, CDC40, CDC42, CDC42BPA, CDC42BPB, CDC42BPG, CDC42EP1, CDC42EP2, CDC42EP3,
CDC42EP4, CDC42EP5, CDC42SE1, CDC42SE2, CDC45, CDC5L, CDC7, CDC73, CDCA2, CDCA3, CDCA4, CDCA5, CDCA7, CDCA7L, CDCP1, CDH11, CDH17, CDH5, CDHR2, CDHR3, CDHR5, CDIN1, CDIP1, CDIPT, CDK10,
CDK11B, CDK12, CDK13, CDK14, CDK16, CDK17, CDK18, CDK19, CDK2, CDK20, CDK2AP1, CDK2AP2, CDK4, CDK5, CDK5RAP1, CDK6, CDK7, CDK8, CDK9, CDKAL1, CDKL2, CDKL3, CDKN1B, CDKN2AIP, CDKN2B,
CDKN2C, CDNF, CDPF1, CDR2, CDR2L, CDS1, CDS2, CDT1, CDV3, CDX1, CDX2, CDYL2, CEACAM1, CEACAM18, CEACAM20, CEBPB, CEBPD, CEBPG, CELA1, CELF1, CENATAC, CENPA, CENPB, CENPC, CENPE,
CENPI, CENPK, CENPL, CENPN, CENPO, CENPP, CENPQ, CENPV, CEP104, CEP120, CEP15, CEP162, CEP164, CEP170B, CEP19, CEP192, CEP250, CEP290, CEP295, CEP350, CEP41, CEP44, CEP55, CEP57, CEP57L1,
CEP63, CEP70, CEP72, CEP76, CEP83, CEP85L, CEP95, CEPT1, CERCAM, CERK, CERS2, CERS4, CERS5, CERS6, CERT1, CES1, CES2, CETN2, CETN3, CFAP119, CFAP126, CFAP184, CFAP20, CFAP210, CFAP298,
CFAP418, CFAP47, CFAP52, CFAP65, CFAP68, CFAP96, CFAP97, CFB, CFI, CFL1, CFL2, CFLAR, CFTR, CGGBP1, CGN, CGRRF1, CH25H, CHAC2, CHAMP1, CHCHD1, CHCHD2, CHCHD3, CHCHD4, CHCHD5, CHCHD7,
CHD1, CHD1L, CHD2, CHD3, CHD4, CHD6, CHD7, CHD9, CHDH, CHEK1, CHEK2, CHERP, CHIC1, CHIC2, CHID1, CHKA, CHKB, CHM, CHMP1A, CHMP1B, CHMP2A, CHMP2B, CHMP3, CHMP4B, CHMP4C,
CHMP5, CHMP7, CHN2, CHORDC1, CHP1, CHP2, CHPF, CHPF2, CHPT1, CHRAC1, CHRM2, CHRM3, CHRNA2, CHRNB1, CHST11, CHST12, CHST15, CHST2, CHST3, CHST4, CHSY1, CHTF8, CHTOP, CHUK, CHURC1,
CIAO1, CIAPIN1, CIB1, CIC, CIDEB, CIDEC, CIITA, CIMAP2, CIMIP6, CINP, CIPC, CIRBP, CIRSR, CISD1, CISD2, CISD3, CISH, CITED2, CITED4, CIZ1, CKAP2L, CKAP4, CKB, CKLF, CKMT2,
CKS1B, CKS2, CLASP1, CLASP2, CLASRP, CLCA1, CLCA4, CLCF1, CLCN2, CLCN3, CLCN4, CLCN5, CLCN6, CLDN12, CLDN15, CLDN23, CLDN25, CLDN3, CLDN4, CLDND2, CLEC11A, CLEC14A, CLEC1A, CLEC2D, CLEC3B,
CLEC4A, CLEC9A, CLHC1, CLIC1, CLIC4, CLIC5, CLINT1, CLIP1, CLIP2, CLK1, CLK2, CLK3, CLK4, CLMN, CLMP, CLN3, CLN5, CLN6, CLN8, CLNS1A, CLOCK, CLP1, CLPP, CLPTM1, CLPTM1L,
CLPX, CLRN3, CLTA, CLTB, CLTC, CLUH, CMAS, CMBL, CMC1, CMC2, CMIP, CMKLR1, CMPK1, CMPK2, CMTM3, CMTM4, CMTM6, CMTM7, CMTM8, CMTR1, CNBD2, CNBP, CNDP1, CNDP2, CNEP1R1,
CNIH1, CNIH4, CNKSR1, CNKSR3, CNN1, CNN3, CNNM2, CNNM3, CNNM4, CNOT1, CNOT10, CNOT11, CNOT2, CNOT3, CNOT4, CNOT6, CNOT6L, CNOT8, CNP, CNPPD1, CNPY2, CNPY3, CNPY4, CNRIP1, CNST,
CNTD1, CNTLN, CNTROB, COA3, COA4, COA5, COA6, COA7, COA8, COASY, COBL, COBLL1, COG1, COG3, COG4, COG5, COG8, COL15A1, COL16A1, COL1A1, COL1A2, COL23A1, COL24A1, COL27A1, COL3A1,
COL4A1, COL4A2, COL5A1, COL5A2, COL6A1, COL6A2, COL6A3, COLGALT1, COMMD1, COMMD10, COMMD2, COMMD3, COMMD5, COMMD6, COMMD7, COMMD8, COMT, COMTD1, COPA, COPB1, COPB2, COPE, COPG1, COPS2, COPS3,
COPS4, COPS5, COPS7A, COPS8, COPZ1, COQ10A, COQ10B, COQ3, COQ4, COQ5, COQ7, COQ8A, COQ8B, COQ9, CORO1A, CORO1B, CORO1C, CORO7, COTL1, COX10, COX11, COX14, COX15, COX16, COX17,
COX18, COX19, COX20, COX4I1, COX5A, COX5B, COX6A1, COX6B1, COX6C, COX7A2, COX7A2L, COX7B, COX7C, COX8A, CPD, CPEB2, CPEB3, CPEB4, CPED1, CPLANE1, CPNE1, CPNE2, CPNE3, CPOX, CPPED1,
CPQ, CPSF2, CPSF3, CPSF4, CPSF6, CPSF7, CPT2, CPTP, CPXM2, CR1L, CRACR2A, CRACR2B, CRADD, CRAMP1, CRAT, CRB3, CRBN, CRCP, CREB1, CREB3, CREB3L2, CREB3L4, CREB5, CREBBP, CREBL2,
CREBRF, CREBZF, CREG1, CRELD1, CRELD2, CRIM1, CRIPT, CRK, CRKL, CRLF2, CRLF3, CRLS1, CROCC, CROT, CRTAP, CRTC2, CRTC3, CRY1, CRY2, CRYAB, CRYBA4, CRYBB1, CRYBG1, CRYL1, CRYZ,
CRYZL1, CS, CSDE1, CSE1L, CSF1, CSF1R, CSF2, CSF2RA, CSF3R, CSGALNACT2, CSK, CSNK1A1, CSNK1D, CSNK1E, CSNK1G1, CSNK1G2, CSNK1G3, CSNK2A1, CSNK2B, CSPG4, CSPP1, CSRNP1, CSRP1, CSRP2, CST3,
CST7, CSTB, CSTF1, CSTF2, CSTF2T, CSTF3, CTBP1, CTBP2, CTBS, CTC1, CTCF, CTDNEP1, CTDP1, CTDSP1, CTDSP2, CTDSPL, CTDSPL2, CTF1, CTH, CTIF, CTNNA1, CTNNAL1, CTNNB1, CTNNBIP1, CTNND1,
CTNS, CTPS1, CTPS2, CTR9, CTSA, CTSB, CTSC, CTSD, CTSE, CTSH, CTSL, CTSO, CTSS, CTSW, CTSZ, CTTN, CTTNBP2NL, CTU1, CTU2, CUBN, CUEDC1, CUEDC2, CUL1, CUL2, CUL3,
CUL4A, CUL5, CUL7, CUTA, CUTC, CUX1, CWC25, CWC27, CWF19L1, CWF19L2, CX3CL1, CX3CR1, CXADR, CXCL10, CXCL11, CXCL12, CXCL16, CXCL9, CXCR3, CXCR4, CXCR6, CXorf38, CXXC1, CXXC5, CYB561,
CYB561A3, CYB561D1, CYB561D2, CYB5A, CYB5B, CYB5D1, CYB5D2, CYB5R1, CYB5R3, CYB5R4, CYBA, CYBC1, CYC1, CYCS, CYFIP1, CYFIP2, CYGB, CYLD, CYP17A1, CYP1B1, CYP20A1, CYP27A1, CYP2B6, CYP2C18, CYP2C9,
CYP2J2, CYP2R1, CYP2S1, CYP2U1, CYP39A1, CYP3A5, CYP3A7, CYP46A1, CYP4B1, CYP4F11, CYP4F2, CYP4F3, CYP4V2, CYP51A1, CYP7B1, CYREN, CYS1, CYSLTR1, CYSLTR2, CYSRT1, CYTH1, CYTH2, CYTH3, CYTH4, CYTIP,
CYYR1, CZIB, D2HGDH, DAAM1, DAAM2, DAB2IP, DACH1, DACT1, DACT2, DACT3, DAD1, DAG1, DAGLB, DANCR, DAND5, DAO, DAP, DAP3, DAPK2, DAPK3, DAPP1, DARS1, DARS2, DAXX, DAZAP1,
DAZAP2, DBF4, DBI, DBNDD2, DBNL, DBR1, DBT, DCAF10, DCAF11, DCAF12, DCAF13, DCAF15, DCAF17, DCPH1, DEPP1, DGLUCY, DIPK2A, DMAC2, DMAC2L, DNAAF19, DNAAF9, DNAI7, EMSY, ERG28, FAAP20,
FAM174C, FAM241A, FERRY3, FIRRM, FMC1, FNDC10, FSAF1, GET3, GON7, GPAT3, GPAT4, GRK3, HAPSTR1, HDHD5, HDIP1, HIKESHI, IFT38, IFTAP, IL40, ILRUN, INTS11, INTS13, INTS15, JAML, KAT14,
KICS2, KNL1, KYAT1, KYAT3, LRMDA, LTAP1, MAB21L4, MACIR, MAIP1, MAJIN, MAPDA, METTL26, MIA2, MICOS13, MISO1, MIX23, MOSMO, MPIG6B, MRNIP, MTNAP1, MTRES1, MTRFR, MYG1, NAXD, NCBP3,
NDUFAF8, NKAPD1, NOCT, NOPCHAP1, ODAD3, ODR4, PALM2AKAP2, PAXX, PGCKA1, PGGHG, PHAF1, PIERCE2, POLR1G, POU2AF3, PRMT2IP, PRXL2C, QNG1, QTGAL, RAB5IF, RBIS, REX1BD, RIMOC1, RIOX1, RMC1, RMP64,
RTRAF, RUSF1, SAMTOR, SELENOH, SGF29, SHLD1, SLF1, SPINDOC, SPMIP3, STEEP1, TCIM, TEDC1, TEDC2, TEKTIP1, TERB2, TIMM29, TLE5, TMEM250, TMEM268, TMEM273, TRAPPC14, TRIR, TRMO, TSLIG2, TWNK,
UQCC4, UQCC6, UTP4, VMA22, VPS35L, VSIR, WASHC3, WDCP, XTBD1, YJU2, YJU2B, ZFTA, ZFTRAF1, ZNG1A, ZSWIM9
